# CAGUCCU

Organism: Homo sapiens
Source: miEAA, miRBase Seed family mature

microRNAs (1):
hsa-miR-1910-5p
